# pelvic urethra of female

Organism: Mus musculus
Source: Alliance of Genome Resources curated wild-type expression
Aspect: anatomical structure

The pelvic urethra of female (PLUR) (syn: cranial urethra, internal urethra) (TS:23-TS:28) is part of urethra of female. Cranially joined to the bladder and caudally joined to the phallic urethra of female (TS:23-TS:27) which becomes the clitoral urethra (TS:28). Comprised of epithelium (subdivided into 3 layers), mesenchymal layer (subdivided into lamina propria, muscularis mucosa, submucosa (TS:25-28) and also contains mesenchymal pad of female (TS:25-TS:27)), muscle layer and adventitia. Also contains vasculature and nerve of pelvic urethra of female, and neural crest derivative of pelvic urethra of female (TS:25-TS:27). Also contains ventral epithelial bud of female and female urethral gland bud (TS:24-TS:26), which become urethral gland of female pelvic urethra (TS:27), which develop from the epithelium of pelvic urethra of female. The pelvic urethra of female (TS:28) also contains a rhabdosphincter as part of the muscle layer of pelvic uretha of female. In the TS:28 male, the rhabdophincter is part of the prostatic urethra.

Genes expressed here (234):
- Esrrg: (TS23, RNA in situ); (TS25, RNA in situ)
- 4930555K19Rik: (TS23, RNA in situ)
- Lef1: (TS25, RNA in situ)
- Akap19: (TS27, RNA in situ)
- Wnt6: (TS25, RNA in situ)
- Tjp2: (TS23, RNA in situ)
- Dnmt3b: (TS25, RNA in situ); (TS23, RNA in situ); 1 more
- Phip: (TS23, RNA in situ)
- Nr3c1: (TS23, RNA in situ)
- Sf1: (TS23, RNA in situ)
- Trp63: (TS26, immunohistochemistry) PMID:25968320
- Atf4 (activating transcription factor 4): (TS23, RNA in situ)
- Rspo1: (TS25, RNA in situ)
- Dnmt1: (TS26, RNA in situ); (TS24, RNA in situ); 4 more
- Krt20 (keratin 20): (TS25, RNA in situ)
- Sox2: (TS23, RNA in situ)
- Ror2 (receptor tyrosine kinase-like orphan receptor 2): (TS25, RNA in situ)
- Hs6st1: (TS26, RT-PCR) PMID:20410206
- Kdr: (TS25, RNA in situ)
- Tcf3: (TS23, RNA in situ)
- Elf3: (TS23, RNA in situ); (TS25, RNA in situ)
- Trim47: (TS23, RNA in situ)
- Hivep2: (TS23, RNA in situ)
- Tcf4: (TS23, RNA in situ)
- Eea1: (TS23, RNA in situ)
- Wnt9a: (TS25, RNA in situ)
- Kdm1a: (TS28, RNA in situ); (TS23, RNA in situ); 4 more
- Snai2: (TS25, RNA in situ)
- Hs6st2: (TS26, RT-PCR) PMID:20410206
- Crip2: (TS23, RNA in situ)
- Brd3 (bromodomain containing 3): (TS23, RNA in situ)
- Foxc2 (forkhead box C2): (TS23, RNA in situ)
- Cd44: (TS25, RNA in situ); (TS27, RNA in situ)
- Stat3: (TS23, RNA in situ)
- Hic1: (TS23, RNA in situ)
- Cd24a: (TS25, RNA in situ)
- Zfp445: (TS23, RNA in situ)
- Ahr: (TS23, RNA in situ)
- Ncoa2: (TS23, RNA in situ)
- Rspo3: (TS25, RNA in situ)
- Tcf7: (TS23, RNA in situ)
- Zfr: (TS23, RNA in situ)
- Lnx1: (TS23, RNA in situ)
- Prickle3: (TS23, RNA in situ)
- Plxna2 (plexin A2): (TS23, RNA in situ)
- Wnt16 (WNT family member 16): (TS25, RNA in situ)
- Frzb: (TS25, RNA in situ)
- Lrp5: (TS25, RNA in situ)
- Hmgb1: (TS23, RNA in situ)
- Afdn: (TS23, RNA in situ)
- Wnt4: (TS25, RNA in situ)
- Ncoa1: (TS23, RNA in situ)
- Sema3c: (TS25, RNA in situ)
- Ldb3: (TS23, RNA in situ)
- Six2: (TS23, RNA in situ)
- Dcun1d3: (TS23, RNA in situ)
- Rac1: (TS25, RNA in situ)
- Foxl1: (TS23, RNA in situ)
- Mef2c: (TS23, RNA in situ)
- Dnmt3a: (TS23, RNA in situ); (TS26, RNA in situ); 4 more
- Plag1: (TS23, RNA in situ)
- Skp1: (TS23, RNA in situ)
- Ptk2: (TS25, RNA in situ)
- Hivep1: (TS23, RNA in situ)
- Rnf187: (TS25, RNA in situ); (TS23, RNA in situ)
- Wnt3a: (TS25, RNA in situ) PMID:21936019; (TS25, RNA in situ)
- Pitx2 (paired-like homeodomain transcription factor 2): (TS23, RNA in situ)
- Six4: (TS23, RNA in situ)
- Hoxc9: (TS23, RNA in situ)
- Onecut1 (one cut domain, family member 1): (TS23, RNA in situ)
- Fblim1: (TS23, RNA in situ)
- Lmo1: (TS23, RNA in situ)
- Qrich1: (TS23, RNA in situ)
- Sqstm1: (TS23, RNA in situ)
- Mxd1: (TS23, RNA in situ)
- Srebf2: (TS23, RNA in situ)
- Tox: (TS23, RNA in situ)
- Zim1: (TS23, RNA in situ)
- Gtf2a1: (TS23, RNA in situ)
- Wnt2b: (TS25, RNA in situ)
- Mpzl2: (TS23, RNA in situ)
- Dpf3: (TS23, RNA in situ)
- Wnt5a: (TS25, RNA in situ)
- Ets2: (TS23, RNA in situ)
- Aip: (TS23, RNA in situ)
- Meis1: (TS23, RNA in situ)
- Dido1: (TS23, RNA in situ)
- Pou3f1: (TS23, RNA in situ)
- Anxa8: (TS23, RNA in situ)
- Kcnk1: (TS23, RNA in situ)
- Wnt2: (TS25, RNA in situ)
- Gata3: (TS23, RNA in situ)
- Wnt10b: (TS25, RNA in situ)
- Birc6 (baculoviral IAP repeat-containing 6): (TS23, RNA in situ)
- Bambi: (TS23, RNA in situ)
- Trim16: (TS23, RNA in situ)
- Rspo2: (TS25, RNA in situ)
- Wt1: (TS25, RNA in situ)
- Foxp4: (TS23, RNA in situ)
- Bop1: (TS23, RNA in situ)
- Pogz: (TS23, RNA in situ)
- Trim2: (TS23, RNA in situ)
- Atp1b1: (TS23, RNA in situ)
- Amhr2: (TS25, RNA in situ)
- Mbd2 (methyl-CpG binding domain protein 2): (TS24, RNA in situ); (TS25, RNA in situ); 2 more
- Adgre1: (TS25, RNA in situ)
- Ror1: (TS25, RNA in situ)
- Mafg: (TS23, RNA in situ)
- Fzd7: (TS25, RNA in situ)
- Atf2: (TS23, RNA in situ)
- Hmgxb3: (TS23, RNA in situ)
- Mif: (TS25, RNA in situ)
- Kdm4a: (TS23, RNA in situ)
- Cops3: (TS23, RNA in situ)
- Pelo: (TS25, RNA in situ)
- Foxf1 (forkhead box F1): (TS25, RNA in situ)
- Kit: (TS25, RNA in situ)
- Wnt1: (TS25, RNA in situ)
- Ttr: (TS23, RNA in situ)
- Jag1 (jagged 1): (TS25, RNA in situ)
- Snai1: (TS25, RNA in situ)
- Hoxa13: (TS23, RNA in situ)
- Krt7: (TS25, RNA in situ)
- Nfib: (TS23, RNA in situ)
- Axin2: (TS23, RNA in situ); (TS25, RNA in situ)
- Bfar: (TS23, RNA in situ)
- Wnt5b: (TS25, RNA in situ)
- Myt1l: (TS23, RNA in situ)
- Brd9: (TS23, RNA in situ)
- Wnt10a: (TS25, RNA in situ)
- Mcrs1: (TS23, RNA in situ)
- Zfp467: (TS23, RNA in situ)
- Ring1 (ring finger protein 1): (TS23, RNA in situ)
- Rgs5: (TS25, RNA in situ)
- Fgf10: (TS25, RNA in situ)
- Klf7: (TS23, RNA in situ)
- Gmeb1: (TS23, RNA in situ)
- Maff: (TS23, RNA in situ)
- Ets1: (TS25, RNA in situ)
- Ablim1: (TS23, RNA in situ)
- Ddr2: (TS25, RNA in situ)
- Rtn4: (TS23, RNA in situ)
- Snai3: (TS25, RNA in situ)
- Mef2d: (TS23, RNA in situ)
- Mxd3: (TS23, RNA in situ)
- Pou6f1: (TS23, RNA in situ)
- Pdgfrb: (TS25, RNA in situ)
- Pax3: (TS23, RNA in situ)
- Cux2 (cut-like homeobox 2): (TS23, RNA in situ)
- Zfp326 (zinc finger protein 326): (TS23, RNA in situ)
- Ilf3: (TS25, RNA in situ)
- Cdh1: (TS25, RNA in situ)
- Krt14 (keratin 14): (TS25, RNA in situ)
- Ebf3 (early B cell factor 3): (TS25, RNA in situ)
- Hmbox1: (TS23, RNA in situ)
- Bmi1: (TS25, RNA in situ)
- Usf2: (TS23, RNA in situ)
- Zbtb1: (TS23, RNA in situ)
- Hs6st3 (heparan sulfate 6-O-sulfotransferase 3): (TS26, RT-PCR) PMID:20410206
- Btf3: (TS23, RNA in situ)
- Acta2: (TS25, RNA in situ)
- Kmt2c: (TS23, RNA in situ)
- Mybl2: (TS23, RNA in situ)
- Dpf1: (TS23, RNA in situ)
- Smarca4: (TS23, RNA in situ)
- Sprr1a: (TS25, RNA in situ)
- Fut9: (TS23, RNA in situ)
- Scel: (TS23, RNA in situ)
- E2f6: (TS23, RNA in situ)
- Kif1b: (TS23, RNA in situ)
- Upk3a: (TS25, RNA in situ)
- Crabp1: (TS25, RNA in situ)
- Baz2a: (TS25, RNA in situ); (TS23, RNA in situ)
- Bmp2 (bone morphogenetic protein 2): (TS25, RNA in situ)
- Actg2: (TS25, RNA in situ)
- Zbtb22 (zinc finger and BTB domain containing 22): (TS23, RNA in situ)
- Fgf9: (TS25, RNA in situ)
- Zcchc14 (zinc finger, CCHC domain containing 14): (TS23, RNA in situ)
- Hic2: (TS23, RNA in situ)
- Tfdp1: (TS23, RNA in situ)
- Itga3: (TS25, RNA in situ)
- Wif1: (TS25, RNA in situ)
- Phox2a: (TS23, RNA in situ)
- Zfp64: (TS23, RNA in situ)
- Rnf14: (TS23, RNA in situ)
- Twist1: (TS23, RNA in situ); (TS25, RNA in situ)
- Zeb2: (TS25, RNA in situ)
- Kremen1: (TS25, RNA in situ)
- Efnb2 (ephrin B2): (TS25, RNA in situ)
- Tfap2a (transcription factor AP-2, alpha): (TS27, RNA in situ)
- Itga4: (TS25, RNA in situ)
- Irf5: (TS23, RNA in situ)
- Smarcd1: (TS23, RNA in situ)
- Epha4: (TS25, RNA in situ)
- Zmynd8: (TS23, RNA in situ)
- Ndrg3: (TS23, RNA in situ)
- Wdr77: (TS25, RNA in situ)
- Scmh1: (TS25, RNA in situ)
- Nfia: (TS23, RNA in situ)
- Plxna3: (TS23, RNA in situ)
- Isl1: (TS23, RNA in situ)
- Etv1: (TS25, RNA in situ)
- Usf1: (TS23, RNA in situ)
- Pou2af1: (TS23, RNA in situ)
- Sulf2: (TS26, RT-PCR) PMID:20410206
- Srd5a2: (TS25, RNA in situ)
- Nfe2l1: (TS23, RNA in situ)
- Cic: (TS23, RNA in situ)
- Upk1b: (TS25, RNA in situ)
- Zfp532: (TS23, RNA in situ)
- Prr36: (TS23, RNA in situ)
- Grhl2: (TS25, RNA in situ)
- Cers5: (TS23, RNA in situ)
- Wnt11: (TS25, RNA in situ)
- Heyl: (TS23, RNA in situ)
- Eif4h: (TS23, RNA in situ)
- Tomm6: (TS23, RNA in situ)
- Twist2: (TS24, RNA in situ); (TS25, RNA in situ)
- Zmiz2: (TS23, RNA in situ)
- Ikzf1: (TS23, RNA in situ)
- Zfp639: (TS23, RNA in situ)
- Eaf2: (TS25, RNA in situ)
- Ndrg2: (TS23, RNA in situ)
- Myl9: (TS23, RNA in situ)
- Trim8: (TS23, RNA in situ)
- Cebpa: (TS23, RNA in situ)
- Sulf1: (TS25, RT-PCR) PMID:20410206; (TS24, RT-PCR) PMID:20410206; 1 more
- Sox10: (TS23, RNA in situ); (TS25, RNA in situ)
- Phf14: (TS23, RNA in situ)
- Epas1: (TS23, RNA in situ)
- Hmgb2 (high mobility group box 2): (TS23, RNA in situ)
- Itga6: (TS25, RNA in situ)
- Cd34: (TS27, RNA in situ); (TS25, RNA in situ)
- Gata2: (TS25, RNA in situ); (TS23, RNA in situ); 1 more

Further genes annotated to more specific terms (45):
- Aicda (activation-induced cytidine deaminase)
- Aldh1a2 (aldehyde dehydrogenase family 1, subfamily A2)
- Apobec1 (apolipoprotein B mRNA editing enzyme, catalytic polypeptide 1)
- Apobec2 (apolipoprotein B mRNA editing enzyme, catalytic polypeptide 2)
- Apobec3 (apolipoprotein B mRNA editing enzyme, catalytic polypeptide 3)
- Ar (androgen receptor)
- Bspry (B-box and SPRY domain containing)
- Chd2 (chromodomain helicase DNA binding protein 2)
- Ctnnb1 (catenin beta 1)
- Ehf (ets homologous factor)
- Epha3 (Eph receptor A3)
- Foxk1 (forkhead box K1)
- Gata6 (GATA binding protein 6)
- Gtf3c1 (general transcription factor III C 1)
- Hoxd12 (homeobox D12)
- Hoxd13 (homeobox D13)
- Irf6 (interferon regulatory factor 6)
- Krt13 (keratin 13)
- Lhx6 (LIM homeobox protein 6)
- Lpxn (leupaxin)
- Lrp6 (low density lipoprotein receptor-related protein 6)
- Lsr (lipolysis stimulated lipoprotein receptor)
- Mbd4 (methyl-CpG binding domain protein 4)
- Mlh1 (mutL homolog 1)
- Msh2 (mutS homolog 2)
- Nfatc2 (nuclear factor of activated T cells, cytoplasmic, calcineurin dependent 2)
- Nr2c1 (nuclear receptor subfamily 2, group C, member 1)
- Osr2 (odd-skipped related 2)
- Plxna1 (plexin A1)
- Pms2 (PMS1 homolog2, mismatch repair system component)
- Rorc (RAR-related orphan receptor gamma)
- Rspo4 (R-spondin 4)
- Smug1 (single-strand selective monofunctional uracil DNA glycosylase)
- Tacc3 (transforming, acidic coiled-coil containing protein 3)
- Tbx5 (T-box 5)
- Tdg (thymine DNA glycosylase)
- Tet1 (tet methylcytosine dioxygenase 1)
- Tet2 (tet methylcytosine dioxygenase 2)
- Tet3 (tet methylcytosine dioxygenase 3)
- Th (tyrosine hydroxylase)
- Tmprss2 (transmembrane protease, serine 2)
- Trim9 (tripartite motif-containing 9)
- Uchl1 (ubiquitin carboxy-terminal hydrolase L1)
- Ung (uracil DNA glycosylase)
- Wnt7b (WNT family member 7B)

Identifier: EMAPA:28753
Parent terms: is a pelvic urethra; part of urethra of female; part of lower urogenital tract of female
Child terms with annotated genes: sinovaginal bulb (100); epithelium of pelvic urethra of female (203); mesenchymal layer of pelvic urethra of female (191); muscle layer of pelvic urethra of female (67); nerve of pelvic urethra of female (4); vasculature of pelvic urethra of female (20); presumptive neural crest derivative of pelvic urethra of female (10); urethral gland of pelvic urethra of female (2)
